Organism: Canis lupus familiaris
Source: Gene Ontology annotations
Aspect: cellular component
Evidence codes: IBA biological aspect of ancestor; IEA electronic annotation

Genes annotated directly (2):
- LAT (linker for activation of T cells): part of, IBA
- LCP2 (lymphocyte cytosolic protein 2): part of, IBA; IEA

GO term: TCR signalosome
A multi-protein complex containing at least the T-cell receptor complex and the LAT (linker for activation of T cells) scaffold protein. Also contains a variety of signaling proteins including co-receptors, kinases, phosphatases and adaptors such as CD8. Connects events on the plasma membrane to distal signaling cascades to ultimately modulate T cell biology.
Identifier: GO:0036398
Synonyms: LAT signalosome; linker for activation of T cells signalosome
Parent terms: is a protein-containing complex
